Set: glucose homeostasis
Species: Homo sapiens
Database: Harmonizome dataset GO Biological Process Annotations 2015
Description: Any process involved in the maintenance of an internal steady state of glucose within an organism or cell. (Gene Ontology, GO_0042593)
Link: http://amigo.geneontology.org/amigo/term/GO:0042593
Set type: biological process

Genes (143):
- SRF (serum response factor)
- FFAR2 (free fatty acid receptor 2)
- FOXO1 (forkhead box O1)
- STAR (steroidogenic acute regulatory protein)
- ICAM1 (intercellular adhesion molecule 1)
- SLC18A2 (solute carrier family 18 member A2)
- RPH3AL (rabphilin 3A like (without C2 domains))
- PTPN11 (protein tyrosine phosphatase non-receptor type 11)
- CEBPA (CCAAT enhancer binding protein alpha)
- SLC30A8 (solute carrier family 30 member 8)
- BAD (BCL2 associated agonist of cell death)
- ASPSCR1 (ASPSCR1 tether for SLC2A4, UBX domain containing)
- CNR1 (cannabinoid receptor 1)
- APOC3 (apolipoprotein C3)
- PCK1 (phosphoenolpyruvate carboxykinase 1)
- MTNR1B (melatonin receptor 1B)
- FOXA1 (forkhead box A1)
- CRY1 (cryptochrome circadian regulator 1)
- VGF (VGF nerve growth factor inducible)
- SPOP (speckle type BTB/POZ protein)
- SIN3A (SIN3 transcription regulator family member A)
- PRKAA1 (protein kinase AMP-activated catalytic subunit alpha 1)
- TH (tyrosine hydroxylase)
- PDK3 (pyruvate dehydrogenase kinase 3)
- GJB6 (gap junction protein beta 6)
- RPS6 (ribosomal protein S6)
- STAT3 (signal transducer and activator of transcription 3)
- NCOA5 (nuclear receptor coactivator 5)
- GCK (glucokinase)
- HIF1A (hypoxia inducible factor 1 subunit alpha)
- ZNF236 (zinc finger protein 236)
- IGFBP5 (insulin like growth factor binding protein 5)
- NGFR (nerve growth factor receptor)
- FOXO3 (forkhead box O3)
- FGFR4 (fibroblast growth factor receptor 4)
- VCAM1 (vascular cell adhesion molecule 1)
- SSTR5 (somatostatin receptor 5)
- SLC8B1 (solute carrier family 8 member B1)
- ADIPOQ (adiponectin, C1Q and collagen domain containing)
- PTPN2 (protein tyrosine phosphatase non-receptor type 2)
- HK1 (hexokinase 1)
- RACK1 (receptor for activated C kinase 1)
- SLC16A1 (solute carrier family 16 member 1)
- MLXIPL (MLX interacting protein like)
- ERO1B (endoplasmic reticulum oxidoreductase 1 beta)
- CAV3 (caveolin 3)
- INSR (insulin receptor)
- HK3 (hexokinase 3)
- GCKR (glucokinase regulator)
- PPP3CA (protein phosphatase 3 catalytic subunit alpha)
- ADRA1B (adrenoceptor alpha 1B)
- NMB (neuromedin B)
- PDK2 (pyruvate dehydrogenase kinase 2)
- IRS2 (insulin receptor substrate 2)
- C5 (complement C5)
- PLSCR3 (phospholipid scramblase 3)
- TCF7L2 (transcription factor 7 like 2)
- FOXA3 (forkhead box A3)
- MBD5 (methyl-CpG binding domain protein 5)
- PYGL (glycogen phosphorylase L)
- PPP1R3G (protein phosphatase 1 regulatory subunit 3G)
- PTCH1 (patched 1)
- HKDC1 (hexokinase domain containing 1)
- CYP7A1 (cytochrome P450 family 7 subfamily A member 1)
- GATA4 (GATA binding protein 4)
- GAS6 (growth arrest specific 6)
- XBP1 (X-box binding protein 1)
- STXBP5L (syntaxin binding protein 5L)
- G6PC2 (glucose-6-phosphatase catalytic subunit 2)
- AKT1 (AKT serine/threonine kinase 1)
- CRY2 (cryptochrome circadian regulator 2)
- ADRA2A (adrenoceptor alpha 2A)
- GRIK5 (glutamate ionotropic receptor kainate type subunit 5)
- SLC2A4 (solute carrier family 2 member 4)
- HK2 (hexokinase 2)
- FFAR1 (free fatty acid receptor 1)
- PRKAA2 (protein kinase AMP-activated catalytic subunit alpha 2)
- NEUROD1 (neuronal differentiation 1)
- DBH (dopamine beta-hydroxylase)
- PDE3B (phosphodiesterase 3B)
- INS (insulin)
- SOX4 (SRY-box transcription factor 4)
- PCK2 (phosphoenolpyruvate carboxykinase 2, mitochondrial)
- PIK3R1 (phosphoinositide-3-kinase regulatory subunit 1)
- GCGR (glucagon receptor)
- CYP11B1 (cytochrome P450 family 11 subfamily B member 1)
- NPTX1 (neuronal pentraxin 1)
- PAX6 (paired box 6)
- CRTC2 (CREB regulated transcription coactivator 2)
- OAS1 (2'-5'-oligoadenylate synthetase 1)
- HNF4A (hepatocyte nuclear factor 4 alpha)
- RFX6 (regulatory factor X6)
- RMI1 (RecQ mediated genome instability 1)
- RBP4 (retinol binding protein 4)
- SIDT2 (SID1 transmembrane family member 2)
- CARTPT (CART prepropeptide)
- POMC (proopiomelanocortin)
- PAX2 (paired box 2)
- INPP5K (inositol polyphosphate-5-phosphatase K)
- GPRC5B (G protein-coupled receptor class C group 5 member B)
- LGALS1 (galectin 1)
- IL6 (interleukin 6)
- ACSM2A (acyl-CoA synthetase medium chain family member 2A)
- WFS1 (wolframin ER transmembrane glycoprotein)
- AACS (acetoacetyl-CoA synthetase)
- DHPS (deoxyhypusine synthase)
- PRKACA (protein kinase cAMP-activated catalytic subunit alpha)
- GPER1 (G protein-coupled estrogen receptor 1)
- PFKM (phosphofructokinase, muscle)
- PDK4 (pyruvate dehydrogenase kinase 4)
- LEP (leptin)
- UCP2 (uncoupling protein 2)
- PDX1 (pancreatic and duodenal homeobox 1)
- GK (glycerol kinase)
- ERN1 (endoplasmic reticulum to nucleus signaling 1)
- SLC29A1 (solute carrier family 29 member 1 (Augustine blood group))
- MET (MET proto-oncogene, receptor tyrosine kinase)
- KCNJ11 (potassium inwardly rectifying channel subfamily J member 11)
- NOX4 (NADPH oxidase 4)
- CYB5R4 (cytochrome b5 reductase 4)
- MCU (mitochondrial calcium uniporter)
- USF1 (upstream transcription factor 1)
- CYBA (cytochrome b-245 alpha chain)
- CACNA1C (calcium voltage-gated channel subunit alpha1 C)
- GPR21 (G protein-coupled receptor 21)
- CMA1 (chymase 1)
- HNF1A (HNF1 homeobox A)
- STK11 (serine/threonine kinase 11)
- G6PC1 (glucose-6-phosphatase catalytic subunit 1)
- CPB2 (carboxypeptidase B2)
- SESN3 (sestrin 3)
- SIRT1 (sirtuin 1)
- BHLHA15 (basic helix-loop-helix family member a15)
- PPARGC1A (PPARG coactivator 1 alpha)
- TJP1 (tight junction protein 1)
- PRCP (prolylcarboxypeptidase)
- ANKRD26 (ankyrin repeat domain 26)
- TFAP2B (transcription factor AP-2 beta)
- PPARG (peroxisome proliferator activated receptor gamma)
- IRS1 (insulin receptor substrate 1)
- SERPINF1 (serpin family F member 1)
- ADGRF5 (adhesion G protein-coupled receptor F5)
- PIK3R2 (phosphoinositide-3-kinase regulatory subunit 2)
